Organism: Homo sapiens
Source: Harmonizome dataset HMDB Metabolites of Enzymes
Set type: metabolite
Association: protein-metabolite associations by manual literature curation
Measurement: association by literature curation

Genes (108):
- PLCH1 (phospholipase C eta 1)
- PGS1 (phosphatidylglycerophosphate synthase 1)
- UNC13B (unc-13 homolog B)
- CHPT1 (choline phosphotransferase 1)
- PLCZ1 (phospholipase C zeta 1)
- PLPP1 (phospholipid phosphatase 1)
- MYO9B (myosin IXB)
- PLEKHM1 (pleckstrin homology and RUN domain containing M1)
- ROCK1 (Rho associated coiled-coil containing protein kinase 1)
- CDIPT (CDP-diacylglycerol--inositol 3-phosphatidyltransferase)
- PRKCG (protein kinase C gamma)
- DGKB (diacylglycerol kinase beta)
- CDC42BPG (CDC42 binding protein kinase gamma)
- PLCD3 (phospholipase C delta 3)
- MOGAT3 (monoacylglycerol O-acyltransferase 3)
- CDS2 (CDP-diacylglycerol synthase 2)
- RASGRP2 (RAS guanyl releasing protein 2)
- TNS2 (tensin 2)
- CDC42BPA (CDC42 binding protein kinase alpha)
- DGKE (diacylglycerol kinase epsilon)
- PRKCB (protein kinase C beta)
- SGMS2 (sphingomyelin synthase 2)
- DGKH (diacylglycerol kinase eta)
- CIT (citron rho-interacting serine/threonine kinase)
- SGMS1 (sphingomyelin synthase 1)
- BRAF (B-Raf proto-oncogene, serine/threonine kinase)
- PNPLA4 (patatin like domain 4, phospholipase and triacylglycerol lipase)
- DGKD (diacylglycerol kinase delta)
- DGAT2L6 (diacylglycerol O-acyltransferase 2 like 6)
- VAV3 (vav guanine nucleotide exchange factor 3)
- PLPP2 (phospholipid phosphatase 2)
- ARHGAP45 (Rho GTPase activating protein 45)
- UNC13C (unc-13 homolog C)
- KSR2 (kinase suppressor of ras 2)
- AGK (acylglycerol kinase)
- CEL (carboxyl ester lipase)
- TRPC6 (transient receptor potential cation channel subfamily C member 6)
- AKAP13 (A-kinase anchoring protein 13)
- PRKD3 (protein kinase D3)
- VAV2 (vav guanine nucleotide exchange factor 2)
- PLCB2 (phospholipase C beta 2)
- CDC42BPB (CDC42 binding protein kinase beta)
- PLCH2 (phospholipase C eta 2)
- PRKCQ (protein kinase C theta)
- DGKI (diacylglycerol kinase iota)
- PRKD1 (protein kinase D1)
- PCYT1A (phosphate cytidylyltransferase 1A, choline)
- PLCB4 (phospholipase C beta 4)
- SLC27A1 (solute carrier family 27 member 1)
- TRPC7 (transient receptor potential cation channel subfamily C member 7)
- CDS1 (CDP-diacylglycerol synthase 1)
- PRKCD (protein kinase C delta)
- PLEKHM3 (pleckstrin homology domain containing M3)
- RAPGEF2 (Rap guanine nucleotide exchange factor 2)
- PRKD2 (protein kinase D2)
- LIPE (lipase E, hormone sensitive type)
- ARAF (A-Raf proto-oncogene, serine/threonine kinase)
- PNPLA2 (patatin like domain 2, triacylglycerol lipase)
- TRPC3 (transient receptor potential cation channel subfamily C member 3)
- DGKA (diacylglycerol kinase alpha)
- AWAT2 (acyl-CoA wax alcohol acyltransferase 2)
- PLCG1 (phospholipase C gamma 1)
- DGKG (diacylglycerol kinase gamma)
- ARHGAP29 (Rho GTPase activating protein 29)
- PNLIPRP3 (pancreatic lipase related protein 3)
- PLCE1 (phospholipase C epsilon 1)
- UNC13A (unc-13 homolog A)
- LPL (lipoprotein lipase)
- PLCD1 (phospholipase C delta 1)
- PRKCZ (protein kinase C zeta)
- ROCK2 (Rho associated coiled-coil containing protein kinase 2)
- DEF8 (differentially expressed in FDCP 8 homolog)
- LIPC (lipase C, hepatic type)
- PNPLA3 (patatin like domain 3, 1-acylglycerol-3-phosphate O-acyltransferase)
- ARHGEF28 (Rho guanine nucleotide exchange factor 28)
- PLPP3 (phospholipid phosphatase 3)
- PRKCI (protein kinase C iota)
- DAGLA (diacylglycerol lipase alpha)
- PLCB1 (phospholipase C beta 1)
- LIPF (lipase F, gastric type)
- RASGRP4 (RAS guanyl releasing protein 4)
- GMIP (GEM interacting protein)
- PNLIPRP2 (pancreatic lipase related protein 2 (gene/pseudogene))
- GAL3ST1 (galactose-3-O-sulfotransferase 1)
- KSR1 (kinase suppressor of ras 1)
- RAF1 (Raf-1 proto-oncogene, serine/threonine kinase)
- DGAT1 (diacylglycerol O-acyltransferase 1)
- AWAT1 (acyl-CoA wax alcohol acyltransferase 1)
- PNLIP (pancreatic lipase)
- DGKQ (diacylglycerol kinase theta)
- PRKCH (protein kinase C eta)
- ARHGEF2 (Rho/Rac guanine nucleotide exchange factor 2)
- MOGAT2 (monoacylglycerol O-acyltransferase 2)
- PLCD4 (phospholipase C delta 4)
- STAC3 (SH3 and cysteine rich domain 3)
- PLCB3 (phospholipase C beta 3)
- DGKK (diacylglycerol kinase kappa)
- DGAT2 (diacylglycerol O-acyltransferase 2)
- PRKCE (protein kinase C epsilon)
- PNLIPRP1 (pancreatic lipase related protein 1)
- RASGRP1 (RAS guanyl releasing protein 1)
- RASSF1 (Ras association domain family member 1)
- PRKCA (protein kinase C alpha)
- LIPG (lipase G, endothelial type)
- DAGLB (diacylglycerol lipase beta)
- PITPNM1 (phosphatidylinositol transfer protein membrane associated 1)
- PLCG2 (phospholipase C gamma 2)
- MOGAT1 (monoacylglycerol O-acyltransferase 1)

Gene set: DG(20:3n9/0:0/18:3n6)
Link: http://www.hmdb.ca/metabolites/HMDB56238
